Organism: Homo sapiens
Source: miEAA, GO Annotations indirect mature

microRNAs (189):
hsa-miR-202-3p, hsa-miR-302a-5p, hsa-let-7b-5p, hsa-miR-548am-3p, hsa-miR-128-3p, hsa-miR-214-5p, hsa-miR-6072, hsa-miR-3681-3p, hsa-miR-302d-3p, hsa-miR-26b-5p, hsa-miR-4748, hsa-miR-8485, hsa-miR-200c-5p, hsa-miR-140-3p, hsa-miR-203a-3p, hsa-miR-511-5p, hsa-miR-30e-5p, hsa-miR-4500, hsa-miR-362-3p, hsa-miR-126-3p, hsa-miR-20a-5p, hsa-miR-7-5p, hsa-miR-1231, hsa-miR-4316, hsa-miR-942-5p,
hsa-miR-4458, hsa-miR-93-3p, hsa-miR-4288, hsa-miR-106b-5p, hsa-miR-3692-5p, hsa-miR-499a-3p, hsa-miR-3143, hsa-miR-1294, hsa-miR-3664-5p, hsa-miR-30d-5p, hsa-miR-374a-5p, hsa-miR-1285-3p, hsa-let-7e-5p, hsa-miR-148b-3p, hsa-miR-5688, hsa-let-7d-5p, hsa-miR-548x-3p, hsa-miR-499b-3p, hsa-miR-548j-3p, hsa-let-7g-5p, hsa-miR-6760-3p, hsa-miR-5582-3p, hsa-miR-21-5p, hsa-miR-532-5p, hsa-miR-616-3p,
hsa-miR-3139, hsa-miR-223-3p, hsa-miR-548aj-3p, hsa-miR-27b-3p, hsa-miR-190a-3p, hsa-miR-8068, hsa-miR-520g-3p, hsa-miR-939-3p, hsa-miR-548m, hsa-miR-1-5p, hsa-miR-4756-3p, hsa-miR-550a-3p, hsa-miR-17-5p, hsa-miR-1252-5p, hsa-miR-3124-3p, hsa-miR-20b-5p, hsa-miR-6835-3p, hsa-miR-661, hsa-miR-612, hsa-miR-4798-5p, hsa-miR-216a-3p, hsa-miR-548bb-3p, hsa-miR-3529-3p, hsa-miR-146a-5p, hsa-miR-3655,
hsa-let-7c-5p, hsa-miR-578, hsa-miR-325, hsa-let-7a-5p, hsa-miR-548ae-3p, hsa-miR-3609, hsa-miR-15a-5p, hsa-let-7i-5p, hsa-miR-106a-5p, hsa-miR-3065-5p, hsa-miR-31-5p, hsa-miR-1277-5p, hsa-miR-302c-3p, hsa-miR-656-3p, hsa-miR-4522, hsa-miR-7106-5p, hsa-miR-548z, hsa-miR-28-5p, hsa-let-7f-5p, hsa-miR-98-5p, hsa-miR-4464, hsa-miR-27b-5p, hsa-miR-384, hsa-miR-23a-3p, hsa-miR-155-5p,
hsa-miR-30a-5p, hsa-miR-520h, hsa-miR-6728-3p, hsa-miR-6864-3p, hsa-miR-767-5p, hsa-miR-548ah-5p, hsa-miR-1226-3p, hsa-miR-335-5p, hsa-miR-8063, hsa-miR-765, hsa-miR-302c-5p, hsa-miR-1237-3p, hsa-miR-124-3p, hsa-miR-369-3p, hsa-miR-1228-3p, hsa-miR-548aq-3p, hsa-miR-221-3p, hsa-miR-5011-5p, hsa-miR-3685, hsa-miR-204-5p, hsa-miR-632, hsa-miR-6796-3p, hsa-miR-7152-3p, hsa-miR-5692c, hsa-miR-4284,
hsa-miR-6740-3p, hsa-miR-126-5p, hsa-miR-4511, hsa-miR-519d-3p, hsa-miR-495-3p, hsa-miR-5189-5p, hsa-miR-186-5p, hsa-miR-548d-3p, hsa-miR-34a-5p, hsa-miR-6860, hsa-miR-5087, hsa-miR-3133, hsa-miR-1321, hsa-miR-4729, hsa-miR-548ac, hsa-miR-4756-5p, hsa-miR-196a-3p, hsa-miR-4739, hsa-miR-3672, hsa-miR-6888-3p, hsa-miR-873-3p, hsa-miR-769-5p, hsa-miR-628-3p, hsa-miR-329-3p, hsa-miR-541-5p,
hsa-miR-5692b, hsa-miR-6891-3p, hsa-miR-3191-5p, hsa-miR-30c-5p, hsa-miR-485-5p, hsa-miR-708-5p, hsa-miR-448, hsa-miR-6868-3p, hsa-miR-4647, hsa-miR-3187-5p, hsa-miR-1248, hsa-miR-410-3p, hsa-miR-548h-3p, hsa-miR-6849-3p, hsa-miR-1-3p, hsa-miR-3919, hsa-miR-27a-3p, hsa-miR-137-3p, hsa-miR-548b-3p, hsa-miR-4426, hsa-miR-548ah-3p, hsa-miR-93-5p, hsa-miR-6071, hsa-miR-1208, hsa-miR-520b-3p,
hsa-miR-3120-5p, hsa-miR-30b-5p, hsa-miR-324-3p, hsa-miR-127-5p, hsa-miR-3161, hsa-miR-4662b, hsa-miR-4677-3p, hsa-miR-5696, hsa-miR-100-3p, hsa-miR-543, hsa-miR-155-3p, hsa-miR-374b-5p, hsa-miR-6765-3p, hsa-miR-454-3p

microRNA set: CXCR chemokine receptor binding (GO:0045236)
